Organism: Mus musculus
Source: miEAA, KEGG mature

microRNAs (232):
mmu-miR-302a-3p, mmu-miR-466e-3p, mmu-miR-133a-3p, mmu-miR-16-5p, mmu-miR-146b-5p, mmu-miR-223-3p, mmu-miR-759, mmu-miR-672-3p, mmu-let-7b-5p, mmu-miR-329-3p, mmu-miR-539-3p, mmu-miR-344e-3p, mmu-miR-3471, mmu-miR-298-5p, mmu-miR-34a-5p, mmu-miR-122-5p, mmu-miR-291a-3p, mmu-miR-466a-3p, mmu-miR-18b-5p, mmu-miR-3110-5p, mmu-miR-3082-5p, mmu-miR-190a-5p, mmu-miR-23b-5p, mmu-miR-27b-3p, mmu-miR-152-3p,
mmu-miR-377-3p, mmu-miR-294-3p, mmu-miR-451a, mmu-miR-1187, mmu-miR-1843a-5p, mmu-miR-212-5p, mmu-miR-17-5p, mmu-miR-335-3p, mmu-miR-547-3p, mmu-miR-1b-5p, mmu-miR-107-3p, mmu-miR-449b, mmu-miR-297b-3p, mmu-miR-23a-3p, mmu-miR-125a-5p, mmu-miR-466f-3p, mmu-miR-694, mmu-miR-18a-5p, mmu-miR-362-3p, mmu-miR-21a-5p, mmu-miR-34b-5p, mmu-miR-343, mmu-miR-22-3p, mmu-miR-125b-2-3p, mmu-miR-5114,
mmu-miR-380-3p, mmu-miR-717, mmu-miR-466h-5p, mmu-miR-466i-3p, mmu-miR-881-3p, mmu-miR-10a-5p, mmu-miR-136-5p, mmu-miR-3966, mmu-miR-466m-3p, mmu-miR-425-5p, mmu-miR-221-3p, mmu-miR-681, mmu-miR-5125, mmu-miR-489-3p, mmu-miR-466j, mmu-miR-5127, mmu-miR-1960, mmu-miR-344-3p, mmu-miR-3100-3p, mmu-miR-760-5p, mmu-miR-669m-5p, mmu-miR-200a-3p, mmu-miR-467g, mmu-miR-5135, mmu-miR-132-3p,
mmu-miR-10b-5p, mmu-miR-669c-3p, mmu-miR-692, mmu-miR-139-5p, mmu-miR-1981-5p, mmu-miR-129-2-3p, mmu-miR-466e-5p, mmu-miR-31-5p, mmu-miR-466l-5p, mmu-miR-201-5p, mmu-miR-149-5p, mmu-miR-2136, mmu-miR-3064-3p, mmu-miR-5110, mmu-miR-291b-3p, mmu-miR-664-3p, mmu-miR-338-3p, mmu-miR-205-5p, mmu-miR-20a-5p, mmu-miR-27a-3p, mmu-miR-129-1-3p, mmu-miR-105, mmu-miR-1897-5p, mmu-miR-362-5p, mmu-miR-340-5p,
mmu-miR-1896, mmu-miR-410-3p, mmu-miR-3099-3p, mmu-miR-29b-3p, mmu-miR-466n-5p, mmu-miR-3071-5p, mmu-miR-320-3p, mmu-miR-684, mmu-miR-3965, mmu-miR-1950, mmu-miR-3473d, mmu-miR-876-5p, mmu-miR-30c-5p, mmu-miR-302d-3p, mmu-miR-804, mmu-miR-34c-5p, mmu-miR-1936, mmu-miR-466d-5p, mmu-miR-195a-5p, mmu-miR-7b-5p, mmu-miR-497b, mmu-miR-140-3p, mmu-miR-3473c, mmu-miR-208b-3p, mmu-miR-1983,
mmu-miR-101c, mmu-miR-204-5p, mmu-miR-669b-5p, mmu-miR-344d-3p, mmu-miR-495-3p, mmu-miR-615-5p, mmu-miR-3105-3p, mmu-miR-208a-3p, mmu-miR-181b-5p, mmu-miR-499-5p, mmu-miR-687, mmu-miR-295-3p, mmu-miR-466f-5p, mmu-miR-758-3p, mmu-miR-19b-3p, mmu-miR-297a-5p, mmu-miR-222-3p, mmu-miR-466c-3p, mmu-miR-301b-3p, mmu-miR-466p-3p, mmu-miR-148a-3p, mmu-miR-1906, mmu-miR-376a-3p, mmu-miR-3470b, mmu-miR-706,
mmu-miR-141-3p, mmu-miR-150-5p, mmu-miR-743a-3p, mmu-miR-145a-5p, mmu-miR-339-5p, mmu-miR-466o-3p, mmu-miR-466b-3p, mmu-miR-24-3p, mmu-miR-124-3p, mmu-miR-3572-3p, mmu-miR-155-5p, mmu-miR-1192, mmu-miR-669m-3p, mmu-miR-351-5p, mmu-miR-1199-5p, mmu-miR-142a-5p, mmu-miR-542-3p, mmu-miR-381-3p, mmu-miR-466n-3p, mmu-miR-669f-3p, mmu-let-7c-5p, mmu-miR-30e-5p, mmu-miR-292a-5p, mmu-miR-466m-5p, mmu-miR-9-5p,
mmu-miR-30a-5p, mmu-miR-674-5p, mmu-miR-290a-5p, mmu-miR-129-5p, mmu-miR-491-5p, mmu-miR-3064-5p, mmu-miR-449c-5p, mmu-miR-466p-5p, mmu-miR-3089-5p, mmu-miR-704, mmu-miR-540-3p, mmu-miR-15a-5p, mmu-miR-3067-5p, mmu-miR-672-5p, mmu-miR-467f, mmu-miR-466k, mmu-miR-23b-3p, mmu-miR-181a-5p, mmu-miR-342-3p, mmu-miR-128-3p, mmu-miR-1971, mmu-miR-3085-3p, mmu-miR-199a-5p, mmu-miR-544-5p, mmu-miR-219a-5p,
mmu-miR-466a-5p, mmu-miR-5113, mmu-miR-3087-3p, mmu-miR-497a-5p, mmu-miR-883b-5p, mmu-miR-29b-2-5p, mmu-miR-26a-5p, mmu-miR-138-5p, mmu-miR-130b-3p, mmu-miR-1195, mmu-miR-335-5p, mmu-miR-466i-5p, mmu-miR-3060-3p, mmu-miR-324-3p, mmu-miR-590-5p, mmu-miR-3113-5p, mmu-miR-140-5p, mmu-miR-669n, mmu-miR-412-3p, mmu-miR-590-3p, mmu-miR-302b-3p, mmu-miR-148b-3p, mmu-miR-691, mmu-miR-466d-3p, mmu-miR-709,
mmu-miR-743b-3p, mmu-miR-703, mmu-miR-466q, mmu-miR-449a-5p, mmu-miR-466l-3p, mmu-miR-5101, mmu-miR-503-5p

microRNA set: Cell cycle
